Organism: Homo sapiens
Source: ChEA3 tissue library, colon
Content: genes co-expressed with the factor in samples of this tissue

Co-expressed genes (300):
ADISSP, TKT, RPS5, CBX8, NPM3, RPS19, ZNF48, ALKBH4, STK32C, NSUN5, MAD2L2, IMPDH2, RP9, ZNHIT2, RPSA, MRM2, POLR2C, RPL18, PHF13, EPOP, RPUSD2, GPX4, RNF187, RFC2, CAMK2N2,
PAFAH1B3, HEXIM2, BBLN, RPLP0, ABCF2, ACD, GTF2H4, DUSP9, SURF2, ATP6V0E2, TMEM147, RPS12, PARD6A, SHMT2, RPS10, RTN4R, RPL10A, RPA2, IRF2BP1, CDCA4, LRP3, FAM241B, HAGHL, PTDSS2, ABHD16B,
NOC4L, EEF1G, RPS17, TEX22, RPL29, TRMT112, UNC45A, SAPCD2, CDK5, DPP7, MRPS26, RPL18A, SMARCD3, FBL, DVL2, MRPL38, TRAP1, PACC1, EIF3F, CBX2, CTU2, FKBPL, PTPRU, JAG2, WDR54,
RPL22L1, PATZ1, TMIE, BYSL, POMGNT2, C4orf46, EEF2, NOB1, ATXN7L2, AC000095.9, POP7, THAP11, RPS2, CCDC187, AIP, RPL12, CDT1, POLD2, ESS2, CPOX, MRPS24, NT5M, TSEN34, NAB2, COPRS,
H2AX, ALKBH2, TCF3, SRRM3, ARID3C, ERI3, RP11-815J4.7, UQCC4, RPS9, NFKBIL1, THOP1, PSMA7, EIF3G, MCM2, PRR7, DBIL5P, POLR3H, POLD1, DDX28, AC004951.5, RPL4, YDJC, FIBP, RPS24, NXPH4,
NR2C2AP, IMPDH1, PRDM12, BIRC5, SAC3D1, F12, UNC5A, BRF1, SIVA1, RPS25, MAGEF1, PTK7, ZMYND19, SMIM45, RPS27A, ZNF428, RPL38P4, ZNF668, WRAP73, PIERCE1, NXT1, MTA2, PUF60, NAT14, FAU,
TEDC2, C1orf216, TMEM203, AGBL5, LLGL1, RGS9BP, HDHD5, ZNF263, SARS2, CENPS, GPX1, DHX37, WIPI2, B3GALT6, RPS4X, RPL24, RPA1, C19orf81, IMP4, ELAC2, C1orf53, MRGBP, AIF1L, VARS2, E2F1,
CCT4, FDX2, MEX3D, LRFN4, CCT6A, GID8, CR392000.1, EIF3D, CENPA, GPS1, BRAT1, MAP6D1, RPL19, SLBP, RPL32P29, LONP1, RHOD, LRRC61, SLX9, RUVBL2, EEF1B2, STMN1, SPOUT1, DHX30, PSMB4,
MTFP1, LRP8, USP5, MAD1L1, RPS3, TMEM161A, MRPL37, APMAP, CFAP144, RPS13, RP11-573D15.1, RPL7A, DNAJC9, PFKM, WDR5, MMS19, PAK6, RPS6KA4, ADGRB2, PRMT1, CDK2, AHCY, PFN2, NELFA, NUDT1,
EIF3I, TYSND1, AP2S1, RPS7, TMEM52, FAM86JP, RNASEH2A, PARP1, MRPS2, CDCA7L, TARBP2, RPS11, APRT, SNRPB, ELOF1, WRAP53, TRIP6, ACTG1, PKN1, DDX47, CCNB1IP1, RRP9, RP11-5P18.10, SNRPA, MTA1,
PTPMT1, RP11-723O4.6, KIF2C, TREX2, ARMC6, ZNF74, RPS23, FANCG, RNPS1, NEIL2, KCNJ11, NUBP2, VPS72, MALSU1, SLC39A3, ZBTB12, ARMCX6, MLST8, TIMM29, DXO, FAM131C, NUTF2, RPS21, PPP2R5D, CSPG5,
FAM53A, MRPS18B, H2AC25, RPL37, XXYLT1, NSMCE3, EEF1A1, HABP4, USH1G, MEN1, TNPO3, ZNF579, LTA4H, GNL1, FAM171A2, LAGE3, MSX2, CDC34, ADCK2, WNT10B, KDM1A, PELP1, NCAPH2, RPL36A, GNAZ

Transcription factor: ZNF581 (zinc finger protein 581)
